KDM2A (lysine demethylase 2A)
Homo sapiens, ChEA3 tissue library, osteoblast

Content: genes co-expressed with the factor in samples of this tissue

Co-expressed genes (300):
KHNYN, TM9SF4, BAZ2A, AGAP5, KMT2B, TMEM94, ACIN1, SETD1B, CLK2, SRCAP, CRAMP1, MAU2, CLDN15, FBRS, PHF12, NISCH, DENND4B, ATP13A1, PLXNB2, FHIP2B, GIGYF1, SRRM2, EP400, AKAP17A, STK36,
SPPL2B, ZSWIM8, SELENON, SAMD4B, VPS39, STX16, FHIP1B, NUMA1, PPIL2, MOB3C, AGPAT3, C19orf44, PHKA2, RANBP10, BRD2, FAM193B, FAM193A, TTC31, SETD5, TNRC18, SFSWAP, SNAPC4, SEC16A, TAF1C, ZDHHC8,
CNOT12, BRD1, EPN2, KDM4B, PHF21A, ZNF337, PPP1R9B, KDM6B, VASN, SYVN1, EP300, CIC, RBM33, CRTC1, SAFB2, POM121, MBD1, SH2B1, ZNF384, TOB2, RHBDF1, KMT2D, NLGN2, SIN3B, FAM20C,
CROCC, TTC7A, GTF2IRD1, CHD2, ZNF783, GGA3, ATN1, ZNF767P, SLC35E2B, MBD6, SUGP2, TEPSIN, LZTS2, P2RY11, ACAP3, RP11-958N24.1, TNRC6A, LRRC75B, MSL1, SYNGAP1, GGT7, ENGASE, UBE3B, POGZ, DGCR2,
SGSH, TESK1, INTS3, BCL9L, MAPK7, NEURL4, GPATCH8, RP11-793H13.10, RP4-583P15.15, ULK1, POM121C, ACADVL, CYBC1, PKD1P6, KLHL17, ANKZF1, ZBTB4, RPL32P3, NXF1, RBM5, ZNF862, MATCAP1, MAVS, ZBTB7A, ZFP41,
D2HGDH, DCAF5, RP11-1212A22.1, SLC16A5, HP1BP3, MAPK8IP3, TRRAP, CBLN3, HDAC7, EFS, WSB1, PCNX3, PRPF40B, TBKBP1, NAXD, SLC9A8, RP11-274B21.3, CCDC74B, PKD1, INPPL1, FOSL2, H6PD, NCSTN, LZTR1, AMPD2,
CREBBP, RTKN, MLLT1, VPS9D1, MAMDC4, MST1, UPF1, STAG3, AHDC1, RP11-274B21.2, LENG8, HDAC10, FGFR1, ADD1, BICRA, CALCOCO1, CRMP1, NFIC, GSE1, FAM229A, PLA2G6, PRRC2B, RP11-384K6.6, MAML1, PRR12,
TBC1D3L, R3HDM2, PAQR6, TUBGCP6, NFATC4, TNS2, CDC42BPB, GFOD3P, PHLDB1, MLLT6, YJEFN3, GBA2, PBX2, PCSK4, GDPD3, ZNF335, GPR173, ZNF276, TMEM259, GPSM1, ABCF3, MICALL2, C4A, ATXN2L, SLC9A1,
LIME1, MINK1, MIDEAS, UNC119B, TYK2, RUSF1, UBE2O, FBXO31, WDR91, NUCB1, TUBG2, ANKMY1, PITPNM2, CAPN3, TTLL3, CEP164, CABIN1, MGRN1, POLG, DOCK6, BCL6, MTMR11, TRPV1, ACAD10, ZMYM3,
WDR6, POFUT2, USP20, ZNF182, MYO18A, OSBPL5, FRS3, WASH5P, IKBKB, EVC, CERCAM, DGKQ, MTMR9LP, LPIN3, SEMA4G, LRRC14, RARA, INPP5E, STAT6, ANO8, AHSA2P, TENT4A, ZMIZ2, WDTC1, IDUA,
RUNX1, SDF4, SBNO2, ABL1, EDA2R, MRC2, SETD1A, TAOK2, CD248, CATSPERH, RP11-5A19.5, DNAJC14, SIX5, TMEM198B, ATXN2, TSC2, DVL3, MC1R, RECQL5, TRIM46, TNK2, MAP3K12, MNT, NBPF11, NPIPA1,
TBC1D24, RAB11FIP3, HSF4, UNKL, NBPF15, ZC3H7B, MIDN, GABBR1, NPR2, GTF2IP20, CICP14, MXRA8, ZBTB22, LDB1, AGER, NPIPB5, LPAR2, ATG16L2, PIP5K1C, FAM156A, GOPC, LRRC41, SEC31B, AJM1, CEP170B
